PD183166
Homo sapiens, Probes & Drugs

Targets (12):
- CA5A (carbonic anhydrase 5A): biochemical pActivity 5.8
- CA7 (carbonic anhydrase 7): biochemical pActivity 4.35
- CA5B (carbonic anhydrase 5B): biochemical pActivity 5.22
- CA13 (carbonic anhydrase 13): biochemical pActivity 5.14
- CA9 (carbonic anhydrase 9): biochemical pActivity 5.24
- CA2 (carbonic anhydrase 2): biochemical pActivity 4.4
- CA1 (carbonic anhydrase 1): biochemical pActivity 4.5
- CA3 (carbonic anhydrase 3): biochemical pActivity 5.05
- CA15: biochemical pActivity 5.02
- CA4 (carbonic anhydrase 4): biochemical pActivity 4.43
- CA12 (carbonic anhydrase 12): biochemical pActivity 5.12
- CA14 (carbonic anhydrase 14): biochemical pActivity 5.08
